Organism: Homo sapiens
Source: ChEA3 tissue library, brain
Content: genes co-expressed with the factor in samples of this tissue

Co-expressed genes (300):
NEUROD6, NFIB, BCL11A, NFIA, FOXG1, TCF4, NOL4, ST18, KCNQ3, GPR12, XPR1, ALPK1, CCSER1, RUNX1T1, ZFPM2, TBR1, ST6GAL2, RP11-231I13.2, EPHA5, SLA, PHIP, DAB1, SERTAD4BP, KAT6B, STMN1,
AMER2, DPYSL2, PHACTR1, CEP15, NEUROG2, NUDT3, ZEB2, FER, HEY1, AKT3, MPPED2, TUBA1A, SLC6A15, VN1R12P, LCOR, H3-3B, PGAP1, ADD2, PDE1A, JAKMIP2, THSD7A, MARCHF6, SMIM18, FEZF2, SLCO5A1,
SSBP2, SYNE2, EIF4EP1, TOP2B, NYAP2, GRIA1, PUM2, CTD-2554C21.2, PPP1R17, EMX1, TOB1, SLC26A10P, CNTNAP2, KLHL28, ZNF292, RP11-749H20.3, SOX4, NDST4, DPRXP1, SOX11, EFR3B, LHX2, CREB5, SMAD9, KLF7,
MASP1, SUCLA2P3, SETBP1, RP11-463M14.1, MAP1B, EOMES, TBC1D24, TMEM33, CEP170, SLC5A1, PRB1, OSBPL9P4, ZNF286B, ASTN2, NBEA, ETNK1, USP3, FSTL5, INSR, SOX5, BNIP3P24, LRRTM4, ANKRD36C, CTTNBP2, GRIP1,
KIDINS220, CLK1, CELF2, EYS, PRDM2, PAK5, ZNF638, CEP85L, DMRT3, RP4-635A23.4, ANKRD44, RAB3D, SERTAD4, THUMPD1, ASXL3, PPIAP30, HDAC9, ACVR2A, TPH2, REXO1L1P, H2BC16P, ELAVL4, AL590763.5, KMT2C, SRGAP1,
EPPIN, LDHAL6CP, ZMYM2, TIGD1, RPL12P24, RP1-76C18.1, HTN1, CFAP69, SEZ6, SHPRH, GSTA4, OGA, RP11-460G11.2, NDST3, SLC9C2, ANKRD36, RP11-113D6.10, FCRL5, IRF2BP2, RP11-673C5.1, NEDD4L, PALMD, NEUROD1, NHLH2, NXNL2,
MLLT11, PPIP5K2, CWF19L1, FRK, BNIP3L, CASP2, TMEM212, PAFAH1B2, LRP8, KIFAP3, GLCE, TRAPPC3L, ZNF451, GGNBP1, KMT2E, KRABD1, HECW1, RBBP6, ZNF471, EZR, PARP15, RBM39, CPN2, SPINK13, AGO3,
RPL23AP30, DELEC1, TTC3, ZPBP2, ARRDC3, TP53BP1, AKAP14, SCAPER, SHB, APOBR, AKR1B15, CLN5, NEXMIF, COQ3, MID1, CCSAP, MIR9-1HG, ORC4, MYT1L, PLPPR1, C3orf70, ARX, MYO3A, AKAP13, RNF182,
SPTLC3, SLC44A5, BICD1, RIMKLB, ACSM2B, EPHA7, CHD9, LRP12, ANKRD36BP2, MARK1, LRRC7, KCNE4, ASB4, FAM241A, WTAP, RPAP2, ERCC8, WDPCP, CYSLTR1, MIPOL1, KCNH7, TMEM196, SLFN12L, GTSF1, SMG1P4,
ZC3H11D, CALB2, ASB3, OPRM1, MCOLN3, FERRY3, GLCCI1, NR2E1, VNN3P, ZNF135, SEMA3A, PTPRO, SUCLG2P4, DDX5, RP11-455G16.1, ZBTB18, TMEM182, HTN3, IVNS1ABP, ZNF286A, RP11-153M7.3, CYP3A5, FNBP1L, ARHGAP15, DCC,
GCSAML, DOK5, SRSF10, ZNF663P, SNX27, UNC79, CCND2, PSMD10P2, AC008565.1, TECRL, BLOC1S6, MCTP2, TPRXL, RASEF, EBF2, DUX4L46, KYNU, MTF2, RRAGB, ARID2, OPHN1, PBRM1, RDH16, INSL6, ELAPOR1,
RP11-1070B7.3, TEX35, ZNF835, ZDHHC13, RP11-16E23.4, PHLDA1, HDAC2, ZNF766, LRRC3B, EFNB2, RBPJ, DMRTA2, CHST10, RASGEF1B, SGPL1, CAMKV, MORC4, FOS, ZSCAN30, AC007906.1, GADL1, PSMB5, HECA, CCDC93, STK31

Transcription factor: BCL11B (BCL11 transcription factor B)
